Organism: Homo sapiens
Source: DisGeNET, curated associations
Class: Disease or Syndrome

Associated genes (31):
- ADM (adrenomedullin): score 0.30; CTD; 2 papers
- AGT (angiotensinogen): score 0.30; CTD; 1 papers
- ALB (albumin): score 0.30; CTD; 8 papers
- FAS (Fas cell surface death receptor): score 0.30; CTD; 1 papers
- DES (desmin): score 0.30; CTD; 1 papers
- CFD (complement factor D): score 0.30; CTD; 1 papers
- ESR1 (estrogen receptor 1): score 0.30; CTD; 1 papers
- CXCR3 (C-X-C motif chemokine receptor 3): score 0.30; CTD; 1 papers
- IFNG (interferon gamma): score 0.30; CTD; 1 papers
- IL1B (interleukin 1 beta): score 0.30; CTD; 2 papers
- IL2 (interleukin 2): score 0.30; CTD; 2 papers
- IL2RA (interleukin 2 receptor subunit alpha): score 0.30; CTD; 1 papers
- IL6 (interleukin 6): score 0.30; CTD; 1 papers
- CXCL8 (C-X-C motif chemokine ligand 8): score 0.30; CTD; 2 papers
- IL10 (interleukin 10): score 0.30; CTD; 1 papers
- IL18 (interleukin 18): score 0.30; CTD; 1 papers
- JUND (JunD proto-oncogene, AP-1 transcription factor subunit): score 0.30; CTD; 1 papers
- NGF (nerve growth factor): score 0.30; CTD; 1 papers
- NPHS1 (NPHS1 adhesion molecule, nephrin): score 0.30; CTD; 2 papers
- POMC (proopiomelanocortin): score 0.30; CTD; 2 papers
- PPARG (peroxisome proliferator activated receptor gamma): score 0.30; CTD; 1 papers
- CCL1 (C-C motif chemokine ligand 1): score 0.30; CTD; 1 papers
- CCL2 (C-C motif chemokine ligand 2): score 0.30; CTD; 1 papers
- CCL3 (C-C motif chemokine ligand 3): score 0.30; CTD; 1 papers
- CCL4 (C-C motif chemokine ligand 4): score 0.30; CTD; 1 papers
- CCL5 (C-C motif chemokine ligand 5): score 0.30; CTD; 1 papers
- CCL7 (C-C motif chemokine ligand 7): score 0.30; CTD; 1 papers
- TNF (tumor necrosis factor): score 0.30; CTD; 2 papers
- WT1 (WT1 transcription factor): score 0.30; CTD; 1 papers
- MIR100 (microRNA 100): score 0.30; CTD; 1 papers
- MIR10B (microRNA 10b): score 0.30; CTD; 1 papers

Disease: Bright Disease
UMLS: C1704377
